Disease: chronic recurrent multifocal osteomyelitis
Species: Rattus norvegicus
Database: Alliance of Genome Resources disease annotations
Description: An osteomyelitis characterized by multiple foci of painful swelling of bones, mainly in the metaphyses of the long bones, in addition to the pelvis, the shoulder girdle and the spine.
Identifier: DOID:0060645
Synonyms: chronic multifocal osteomyelitis; chronic osteomyelitis; CMO; CRMO
Parent terms: is a spinal disease; is a osteomyelitis
Child terms with annotated genes: Majeed syndrome (1); interleukin-1 receptor antagonist deficiency (1)
Evidence codes: IEA electronic annotation

Associated genes (2):
- Il1r1 (interleukin 1 receptor type 1): implicated via orthology, IEA based on IL1R1 (Hsa)
- Pstpip2 (proline-serine-threonine phosphatase-interacting protein 2): implicated via orthology, IEA based on Pstpip2 (Mmu)

Further genes annotated to more specific terms (2):
- Il1rn (interleukin 1 receptor antagonist)
- Lpin2 (lipin 2)
